Transcription factor: ZNF696 (zinc finger protein 696)
Species: Homo sapiens
Database: ChEA3 tissue library, prostate
Content: genes co-expressed with the factor in samples of this tissue

Co-expressed genes (300):
UQCC3, NEK8, ZFPM1, MEA1, RNPEPL1, ZNF771, CTU1, TBXA2R, RP11-791G16.2, RP11-1099M24.7, SLC5A10, ESS2, ALKBH4, RP4-583P15.15, C1orf35, FDX2, NDUFS7, TRMT2A, RP11-473P24.2, MRGBP, PNRC2P1, TRMT61A, PGP, POC1A, METRN,
NOP56, NTMT1, ALKBH7, CCDC134, AIPL1, MPV17L2, CTC-260F20.3, NSUN5, GPR85, RP11-34P1.1, KHK, ZNRD2, DALRD3, SPOUT1, ZNF414, AC009950.1, SSR4P1, RP11-438J1.1, COPS6, PYCR3, TYSND1, TIMM13, NDUFS6, GRK6, TMEM223,
RP11-444E17.6, TIMM50, NKX6-1, SLC2A8, GFER, AMDHD2, GINS2, MED16, TIMM29, CIAO3, RP11-266I3.1, LIPT2, ASL, THAP7, UCK2, ABC13-47656900H15.1, MXD3, RRP1, ECE2, FUZ, KRT18P62, AC007192.4, RITA1, SURF2, JMJD8,
SLC39A4, CIB2, NLE1, P2RY11, RAD9A, OAZ1, NR2C2AP, RPL13, RPL3P7, TRAPPC5, CBARP, ATG4D, JMJD4, TIMM22, DNASE2, AC091493.1, PRPF6, SUPT4H1, DGAT1, CTD-2192J16.22, RP11-403B2.3, TUBBP2, EME1, GCDH, TRAPPC2L,
HDDC2, LSG1, C17orf67, STOML1, DGCR6, RABEPK, EXOSC9, FOXP3, DNAJC30, SPDYE22P, FIBP, RP11-36C20.1, GRK4, STK16, TEDC1, KRT18P64, DNLZ, RNASEH1, C10orf62, RPL12P12, PAICSP4, MGC2752, ORAI1, SLC49A3, FTH1P21,
RSL24D1P1, AC115617.2, RPS26, TBL3, HOXC9, TM7SF2, PRMT7, U91328.2, CCDC74BP1, NPB, KRI1, TEAD4, RSPH9, RP11-385M4.3, CH507-42P11.1, AC097533.1, RP11-302B13.5, CCDC62, ZNF736P8Y, RPGRIP1, RPL21P12, MTND6P2, PPP1R27, RHOQP2, RPL7AP14,
RP11-259G18.1, GCC1, SLA2, RMND5B, MRPS11, DNAJC17, TIMM8B, CCDC137, GADD45GIP1, CREB3, SIX3, POLR2L, CCDC34, ANAPC7, RPL37P2, NABP2, LIN7B, ST13P15, NKPD1, PIGX, PTGDR2, CABP7, RNASEK-C17orf49, EIF1AXP2, DUXA,
TRUB2, SIL1, RP11-130L8.3, DBIL5P, GPATCH1, RP11-345J4.5, MIEN1, FRG1FP, MMAB, RP11-542C16.2, SUN3, IMP4, ANKRD16, SH2D7, RP11-48B14.1, RPL36, MGMT, RP11-1094M14.7, RPF2, DEGS2, LRRC8E, SNRNP48, RPL23AP57, RP11-315D16.2, PHKG1,
CYP2B6, SLC37A4, TREX2, CH17-125A10.1, TUFM, TPMTP1, DMAC1, MMP24, YWHAEP1, CCDC107, ZNF689, RPL13A, RP4-785G19.2, EEF1D, DND1, BRICD5, RP11-3B12.4, HAUS5, ST13P2, NENF, RP11-1217F2.9, RPL12P42, GP1BB, NPM1P4, HMGB1P1,
CISD3, SPDYE7P, SRP72, ZNF576, U47924.6, YBX1P1, WDR83, SUGP1, RP11-983G14.3, DHRS7B, GRWD1, SRPK2P1, EPN3, RPS8P10, LRWD1, PPM1N, RP11-692M12.5, B3GNT4, LENG1, SHC1P2, ING2, IL6STP1, RPL5P9, SLC25A52, RPL12P27,
PAICSP1, RNF40, RP11-734E19.1, TTC36, RP11-561B11.2, JOSD2, AQP4, CIMIP2A, PECR, CCAR1, RPL23AP38, EIF5AL1, PPCDC, RP1-102E24.1, RP11-23E10.4, WDR55, IRF2BPL, SLC5A2, FIS1, MESD, RPL21P122, MRPL52, SMDT1, TRPM2, PRELID3A,
PTRH1, RP11-20I23.3, HMGB1P5, ARPC5L, SOX12, CYP2D7, VRK1, AD000671.6, PDRG1, CD72, FBXL15, RETN, RP11-10G12.2, BNIP3P1, GS1-309P15.4, IFT122, RAB13, EMILIN3, RP11-480O10.2, FTLP3, LRPAP1, RP11-290O12.1, PDE6B, NCR1, LL0XNC01-131B10.2
